# Ionotropic activity of kainate receptors

Organism: Homo sapiens
Source: Harmonizome dataset Reactome Pathways 2024
Set type: pathway
Association: protein-pathway associations from curated pathways
Measurement: association by literature curation

Genes (10):
DLG4, DLG3, GRIK4, GRIK2, GRIK1, GRIK3, GRIK5, CALM1, NCALD, DLG1

Link: https://reactome.org/PathwayBrowser/#/R-HSA-451306
